Compound: 5-Aminosalicylic acid
Species: Homo sapiens
Database: DSigDB
Evidence: PubChem bioassay activity

Targets (17):
- BCL2L1 (BCL2 like 1)
- CASP1 (caspase 1): Potency 6.3096 uM; Potency 12.5893 uM
- CYP2C19 (cytochrome P450 family 2 subfamily C member 19): Potency 5.0119 uM
- CYP3A4 (cytochrome P450 family 3 subfamily A member 4): Potency 39.8107 uM
- EHMT2 (euchromatic histone lysine methyltransferase 2): Potency 3.1623 uM
- ESR1 (estrogen receptor 1): Potency 68.5896 uM
- GAPDH (glyceraldehyde-3-phosphate dehydrogenase)
- GLS (glutaminase): Potency 15.8489 uM
- GSTO1 (glutathione S-transferase omega 1)
- HPGD (15-hydroxyprostaglandin dehydrogenase): Potency 11.2202 uM
- ITGA4 (integrin subunit alpha 4)
- MCL1 (MCL1 apoptosis regulator, BCL2 family member)
- PADI4 (peptidyl arginine deiminase 4)
- PLA2G7 (phospholipase A2 group VII)
- POLK (DNA polymerase kappa): Potency 1.0621 uM; Potency 5.9728 uM
- USP1 (ubiquitin specific peptidase 1): Potency 11.2202 uM; Potency 39.8107 uM
- VDR (vitamin D receptor): Potency 44.6684 uM
